microRNA set: synaptic vesicle uncoating (GO:0016191)
Species: Mus musculus
Database: miEAA, GO Annotations indirect mature

microRNAs (11):
mmu-let-7b-5p, mmu-miR-129-5p, mmu-miR-149-5p, mmu-miR-15a-5p, mmu-miR-1969, mmu-miR-223-3p, mmu-miR-26a-5p, mmu-miR-297a-5p, mmu-miR-340-5p, mmu-miR-425-5p, mmu-miR-5101
